ERIBULIN
Homo sapiens, Harmonizome dataset DGIdb Drug Targets 2026

Link: https://dgidb.org/results?searchType=drug&searchTerms=ERIBULIN
Set type: drug
Association: protein-drug associations by data aggregation and curation
Measurement: association by data aggregation

Genes (8):
TERT, TUB, PGR, CDK2, ESR2, ERBB2, TUBB, ESR1
